pachytene region organization variant WBPhenotype:0001951
Caenorhabditis elegans, WormEnrichr library RNAi Phenotypes WormBase 2018

Set type: genes associated with a phenotype

Genes (273):
cars-1, rps-16, let-70, sec-5, R186.8, rpl-10a, rpl-36, srpa-68, snr-5, rpl-6, dars-1, rpl-4, spg-7, snr-1, rog-1, sec-16A.1, rpl-9, snr-4, his-47, rpl-24, sna-3, fars-1, osgn-1, mrps-10, snr-7,
T07A9.14, his-57, tba-2, rps-3, egg-3, uaf-2, rpl-12, pab-1, F32D8.5, ZC434.4, rpl-15, cmd-1, oma-1, C05C8.7, lpin-1, F32D8.13, tads-1, tba-1, his-19, rike-1, rps-18, pars-1, his-7, teg-4, erfa-3,
ctps-1, smgl-1, eif-1, atp-2, rho-1, Y57E12AL.6, paa-1, cct-4, cpsf-1, arf-1, nspb-3, cct-8, dlc-1, rpb-11, rpl-14, Y54H5A.2, C47G2.3, Y32G9B.1, eif-3.I, F38A1.8, col-131, ptc-2, glp-4, ned-8, rpt-5,
rpl-35, mek-2, dhc-1, rpl-36A, rps-14, rpc-2, snr-6, F45G2.8, mpk-1, tba-4, cbp-1, F26C11.3, eif-2gamma, ima-3, rps-24, rpl-7A, rplp-0, rps-26, csn-6, noca-1, cct-7, trcs-2, fib-1, npp-10, hsp-4,
byn-1, T09B9.1, lpd-2, eftu-2, bcas-2, skp-1, nspb-5, chs-1, dyn-1, rpl-8, pbs-3, hrpr-1, C37C3.2, eif-3.B, rps-23, nspb-1, rpl-10L, rpl-30, eef-1A.1, rpb-2, lars-1, F01G10.9, atad-3, eef-1G, cap-1,
pitp-1, rps-17, rps-6, cct-5, lsm-5, rps-19, ubq-2, tomm-40, pigb-1, knl-2, mrpl-47, fasn-1, noah-2, eif-2beta, cct-2, prp-38, mog-5, rga-3, his-61, nhr-112, rps-10, rpl-31, rps-9, ucr-1, rpl-39,
his-18, his-33, rps-7, sec-23, rpl-11.2, tbg-1, hsp-1, rpl-19, rps-13, cct-1, prp-19, his-31, kin-19, ptc-1, rps-8, gck-1, snr-2, hcp-3, rps-20, pcf-11, ndab-2, his-65, rpl-22, nspb-2, hel-1,
rme-8, kars-1, syf-1, pbs-7, hsp-90, rps-27A, bud-13, grl-10, Y54G2A.15, let-607, iff-1, dad-1, syf-3, dgtr-1, inx-8, vtip-1, rps-12, rpl-23, nmy-2, czw-1, prp-8, copd-1, mup-4, nkb-1, rps-11,
T01C3.11, rpc-25, Y48G8AL.7, rrsr-1, lin-45, rpl-18, vha-11, T26G10.1, rars-1, rbx-1, copg-1, imb-3, vps-4, gars-1, erfa-1, abcf-1, copb-2, rpl-13, R186.3, rps-28, his-68, F35C5.3, rpl-21, rps-3A, rps-29,
rps-2, ani-2, inx-9, ostb-1, rpl-5, plrg-1, rpl-7, rpsa-1, rpl-18A, cct-6, eif-2Bdelta, gld-2, nars-1, F37C12.14, rpl-3, ifg-1, gld-1, eif-3.C, mcm-6, his-21, rpl-23A.2, rps-15, vha-17, eef-1A.2, rpl-26,
sftb-1, ran-1, cyc-2.1, nspb-4, his-51, timm-23, rps-5, rps-21, rpl-11.1, rpl-17, ect-2, pap-1, mog-7, egl-45, T02H6.3, T11G6.5, Y73B3A.18, tost-1, trcs-1, C14C11.4, eef-2, inx-14, arp-11
